Organism: Mus musculus
Source: Gene Ontology annotations
Aspect: biological process
Evidence codes: IBA biological aspect of ancestor; IDA direct assay; IEA electronic annotation; IMP mutant phenotype; ISO sequence orthology; ISS sequence or structural similarity

Genes annotated directly (9):
- C2cd3 (C2 calcium-dependent domain containing 3): acts upstream of or within, IDA (regulates proteolysis) PMID:19004860
- Cln3 (CLN3 lysosomal/endosomal transmembrane protein, battenin): involved in, IEA
- Gsap (gamma-secretase activating protein): involved in, ISS; IEA; ISO
- Ighg2a (immunoglobulin heavy constant gamma 2A): acts upstream of or within, IDA PMID:11854359
- Parl (presenilin associated, rhomboid-like): involved in, IEA; ISO
- Ptpn1 (protein tyrosine phosphatase, non-receptor type 1): involved in, ISO; IEA
- Serpinb7 (serine (or cysteine) peptidase inhibitor, clade B, member 7): acts upstream of or within, ISO PMID:11473647
- Shh (sonic hedgehog signaling molecule): acts upstream of or within, IDA (regulates proteolysis) PMID:15136151
- Traf3 (TNF receptor-associated factor 3): involved in, IMP PMID:17015635; IDA PMID:17158868; IEA; ISO

Genes annotated directly: involved in, IBA (12):
Nedd8, Rhobtb3, Spop, Spopfm3, Spopl, Tdpoz1, Tdpoz2, Tdpoz3, Tdpoz4, Tdpoz5, Tdpoz8, Tdpoz9

Further genes annotated to more specific terms (185):
Serpinf2, Pacsin3, Gapdh, Wfikkn1, Serpina1e, Adra2a, Rab23, Fbxw11, Rfx4, Tspan15, Antxr1, Angptl8, Timp1, Mdm2, Rhbdd1, Tmem98, Ppp1r15a, Hdac6, F2, Grn, Hspa8, Il1r2, Stfa3, Spink1, Ecm1,
Ep300, Gsk3b, Cwh43, Cav1, F12, Fadd, A2m, Fmr1, Fetub, Serpina1d, Csta3, Cfl1, Cstdc6, Ldlrad3, Spock3, Rcn3, Cd46, Ift88, Inpp5b, Ubxn2a, Serpinb1c, Bak1, Tnp2, Myh9, Gas1,
Perp, Adam9, Notch4, Anxa2, Spon1, Mmp2, Stub1, Pik3r1, Aurkaip1, Nr1h3, Serpina5, Timm17a, Akt1, Tnp1, Snx9, Hpse, Bad, Spink7, Stfa2, Lrrk2, Timp4, Astl, Nlrc4, Ctnnd1, Sufu,
Asph, Csta1, Snx33, Casp8, Cdh1, Plk1, Il10, Cast, Ist1, Plat, Tspan5, Kng2, Src, Meltf, Ogt, Stfa1, Serpine1, Cstb, Rnf139, Furin, Snx12, Timp3, Trim32, Acp4, Nr1h2,
Cdk5, Tbc1d10a, Akirin2, Plgrkt, Adam8, Nrdc, Lrig2, Chac1, Fuz, Bag2, Plaur, Hpn, Sh3d19, Ide, Nkd2, Serpinb8, Spink12, Tspan17, Serpine2, Il1b, Glg1, Plau, Capn3, Cyfip2, Psenen,
Cstdc5, Mbl2, Ifng, Stfa2l1, Oga, S100a10, Csta2, Tnf, Usp17le, App, Serpinb1b, Spink5, Apoe, Trp53, Cpb2, Serpina1a, Crb2, Btrc, Cstdc4, Tank, Rgma, Kng1, Renbp, Ctsz, Tm4sf20,
Eppin, Prelid1, Ift52, Prss22, Rps6ka2, Spink6, Sfrp2, Mmp14, Ptpn3, Prkacb, Cln6, Hdac2, Tnfrsf1b, Vsir, Serpina1b, Cst3, Timp2, Prkaca, Clec3b, Prss37, Serpinb1a, Ctla2a, Svbp, Cntn2, Gsn,
Serpinb13, Gm36368, Bag6, Thbs1, Gpld1, Fgfr4, Ccbe1, Eno1, Vtn, Spink2

GO term: regulation of proteolysis
Any process that modulates the frequency, rate or extent of the hydrolysis of a peptide bond or bonds within a protein.
Identifier: GO:0030162
Synonyms: regulation of peptidolysis
Parent terms: is a regulation of protein metabolic process
Regulates: regulates proteolysis
Child terms with annotated genes: negative regulation of proteolysis (87); positive regulation of proteolysis (81); regulation of membrane protein ectodomain proteolysis (26); regulation of peptidase activity (41); regulation of protein processing (67)
